Organism: Homo sapiens
Source: Probes & Drugs

Targets (4):
- CYP2C9 (cytochrome P450 family 2 subfamily C member 9): biochemical pActivity 4.64
- SLC16A3 (solute carrier family 16 member 3): cellular pActivity 8.41
- CYP3A4 (cytochrome P450 family 3 subfamily A member 4): biochemical pActivity 4.0
- SLC16A1 (solute carrier family 16 member 1): biochemical pActivity 8.92

Compound: AR-C155858
